Disease: Immunoskeletal Dysplasia with Neurodevelopmental Abnormalities
Species: Homo sapiens
Database: Rat Genome Database disease ontology annotations
Identifier: DOID:9001094
Synonyms: EXTL3-related condition; ISDNA
Parent terms: is a bone disease; is a osteochondrodysplasia; is a immune system disease; is a severe combined immunodeficiency; is a Neurodevelopmental Disorders; is a Musculoskeletal Abnormalities
Evidence codes: IAGP association of genotype and phenotype

Genes annotated directly (1):
- EXTL3 (exostosin like glycosyltransferase 3): IAGP from ClinVar; IAGP from OMIM; IAGP from ClinVar PMID:25741868; 3 more
